very long-chain fatty acyl-CoA hydrolase activity
Rattus norvegicus, Gene Ontology annotations

Catalysis of the reaction: a very long-chain fatty acyl-CoA + H2O = a very long-chain fatty acid + CoA + H+. A very long-chain fatty acid has an aliphatic tail containing more than 22 carbons.

Identifier: GO:0052817
Parent terms: is a fatty acyl-CoA hydrolase activity
Aspect: molecular function
Evidence codes: IEA electronic annotation; ISO sequence orthology; ISS sequence or structural similarity

Genes annotated directly (4):
- Abcd1 (ATP binding cassette subfamily D member 1): enables, ISS; IEA; ISO
- Abcd2 (ATP binding cassette subfamily D member 2): enables, ISS; ISO
- Abcd3 (ATP binding cassette subfamily D member 3): enables, ISS; ISO
- Baat (bile acid CoA:amino acid N-acyltransferase): enables, IEA; ISO
